Organism: Homo sapiens
Source: Probes & Drugs

Targets (7):
- PLEC (plectin): biochemical pActivity 5.12
- KMT2A (lysine methyltransferase 2A): biochemical pActivity 4.45
- MEN1 (menin 1): biochemical pActivity 4.45
- EIF4H (eukaryotic translation initiation factor 4H): biochemical pActivity 5.14
- POLB (DNA polymerase beta): biochemical pActivity 5.0
- PABPC1 (poly(A) binding protein cytoplasmic 1): biochemical pActivity 4.11
- CTDSP1 (CTD small phosphatase 1): biochemical pActivity 5.37

Compound: PD231017
